# 7-hydroxystaurosporine

Organism: Homo sapiens
Source: Harmonizome dataset CTD Gene-Chemical Interactions
Set type: chemical
Association: gene-chemical associations by manual literature curation
Measurement: association by literature curation

Genes (32):
MAPK1 BCL2L1 CASP3 RB1 STS MAP2K1 CASP9 CCND1 PECAM1 DIABLO MCL1 BCL2 TP53 BAG1 SP1 BSCL2 CHEK2 RAF1 BID MKI67 MAPK8 MAPK3 CASP2 PARP1 BIRC5
RRM2 AIFM1 CASP8 MAP2K2 CHEK1 CDK1 XIAP

Link: http://ctdbase.org/detail.go?type=chem&acc=C054852
